Organism: Homo sapiens
Source: Harmonizome dataset GeneRIF Biological Term Annotations
Set type: biological term
Association: gene-biological term associations from literature-supported statements describing functions of genes
Measurement: association by literature curation

Genes (112):
CXCL10, TLR2, FDX1, TNFSF10, SEMA3A, PCNA, TGFB1, LAMA5, CYP2D6, CA2, MYH9, AR, CD40, SLC40A1, VWF, VEGFC, FGF5, FDXR, CLECL1, IL1B, PRKCA, PRKCB, C5, F2RL3, KLRK1,
IL4, CHRM3, F10, CTSD, CXCR4, SOD1, CYP2B6, BMP15, PSMB1, ADIPOR1, TNF, CCND1, PRNP, HSPA5, C5AR1, IL5, CYP2C9, AKT1, F2, EGFR, PLAU, GRIN2B, MMP1, CYBB, TLR4,
TRIM63, DUOX1, EIF4E, IL3, PON1, ABCB1, ICAM1, CD163, SCNN1A, CMA1, CFTR, NFKBIA, IFNA1, VEGFA, SLC5A5, RHOA, SERPING1, TTR, IL6, F5, CXCL8, TRPV2, FLT3LG, CDC42SE2, SNCA,
CRYGD, SGK1, IL1A, BCO1, CDKN1B, LPL, CYP3A4, TP53, MAPK1, STAT3, MAP2, CD33, CD160, CAPN2, ESM1, CYP1A2, MAPK3, CD200, SOX2, CITED2, APP, TRPV4, MMP7, SLC12A1, CXCL12,
SNAP25, GRB2, CSF2, RSAD2, TPO, P2RX7, APOA1, ADRA1B, DUOX2, POU5F1, CDH1, IFNG

Gene list: incubation
